Organism: Homo sapiens
Source: MSigDB 2026.2.Hs, GO biological process

Members (45):
ADAMTS20 BTK EDEM2 GALNS HPSE FBXO27 SULF2 NGLY1 EDEM1 HYAL1 NEU2 EDEM3 NCCRP1 SULF1 IDS CST3 NAGLU FBXO2 FBXO44 MIR181B1 MAN2B1 SGSH ADAMTS4 OGA MAN1A1
HGSNAT ARSB STT3B HEXB HPSE2 NEU4 MAN2B2 GLB1 GUSB GNS HYAL4 GPC1 FBXO17 MANBA FBXO6 ADAMTS12 IDUA MMP12 CTSL HEXA

Set: GOBP_GLYCOPROTEIN_CATABOLIC_PROCESS
glycoprotein catabolic process
Exact source: GO:0006516
